Organism: Homo sapiens
Source: Enrichr library UK Biobank GWAS v1 (part 1 of 2)
Set type: genes mapped to variants associated with a trait
Resource: https://www.ukbiobank.ac.uk/tag/gwas/

Genes (4537):
R3HDM4, PAX2, ZFP42, CBLL1, ERBIN, CLTA, PADI3, NCOA6, GLRB, FAM9B, ZC3H15, NYAP2, SLC4A3, ZNF235, TACC1, LDLRAD3, SEC22A, COL11A1, CHN1, DCC, CRPPA, KLHL38, UBE2D2, CXCL12, ITFG1,
PTPN20, OR56B4, VPS13D, SHISAL2B, CSF1, HSPA8, NAT2, MLLT3, P3H2, RWDD1, SACK1A, KCNH5, CLIP2, ADAM29, NR2C2, TCF3, GSDMC, DARS1, STK32B, TAS2R16, PPP1R12B, CLCN1, RFX3, H2BC11, TMEM132C,
OSTM1, EVI5, LINC00632, SIGLEC8, RASGEF1B, RALGPS1, ABHD5, NEK2, URB2, CELSR1, PHACTR1, PTPRC, FOXA2, OPTN, CDH11, ZNF70, FBXO15, TGM2, GPX6, ADAMTS13, THAP3, TMPRSS3, USP47, DNASE1L3, EFNB2,
OFCC1, SNX2, TJP1, AASS, ANXA6, SH2D1A, GPR183, TAS2R1, DTX2, MMP1, KBTBD8, OXR1, DCLK2, OPN4, ASAP1, ZNF621, EYS, PCDHB8, ZFP28, CNTN6, MTX2, DPF3, MAGEA12, HCN3, CLASP1,
DHX15, SLC24A1, FAM117B, HS3ST4, SLC4A4, SLC3A2, PPARGC1A, NXPE2, ZC3H13, TXNRD1, EPHA7, PLEKHA4, PIR, ZNF280D, LRIG2, RRP15, EIF4B, CHCHD3, CD164, SAMD8, HS3ST3B1, CD226, CMPK2, ADGRA1, LURAP1L,
OR6C2, SBK3, KDR, LPIN1, PRKD3, IGSF11, MTM1, TFIP11, GRIN3A, RPIA, SLC35F1, UNC5B, JMY, PAPPA, TBX5, PIK3CG, RERE, TEX264, KDM8, KDM6A, SKP2, CLDN23, TRPM8, COXFA4, COX6A1,
SACK1B, ESRRG, CYB5B, UNC93A, RNF121, EDA, MFAP1, TCAF1, ARFIP1, FST, TRIM31, NFX1, SLC2A9, AKT3, BCAP29, KCNQ1, KIF5C, SLC7A11, DMRTA2, KLHL4, LMBRD1, TYW1B, RALB, ADGRB1, PARP1,
DCAF8L1, TESK2, SFMBT2, LPL, TRERF1, SND1, BIN1, TMEM167A, ARHGAP23, CRIM1, MAPK10, RAD51, ATP6V1A, ANKRD7, PITRM1, OLFM3, AKAP11, LHFPL1, ADGRD1, TRIB1, NUF2, ERP29, ABCG8, AFF3, KCTD8,
RIPK2, ANK2, ARHGAP39, ID2, ZBTB7C, ARL1, VPS52, JAG1, MC3R, XAGE1B, GLT8D2, FGF14, XDH, DGLUCY, KDM1B, KLHL22, PLD1, CEMIP, FAM170A, BAIAP2L1, KIAA1549, DOCK10, DACH1, HHIP, MEI4,
DCDC2, GAS7, SLAIN2, SLC38A4, PSMD6, LITAF, MITF, DPP10, MAL2, PARD3B, LINC02914, SMYD3, TTC8, TBX15, WDR89, UNG, NELL1, MRPS30, PARN, CFAP20DC, MROH8, TSPYL5, TAS2R50, NOX5, ADAM18,
IQCJ, RTN4RL1, FABP7, EPHA3, EEF1AKMT1, KCNJ3, CDYL2, TBCK, DAOA, IGSF1, ATP6AP2, SCNN1A, EPB41L4B, YWHAZ, CYP26B1, MOGAT1, POLR3E, ERP44, GLUL, NR4A2, ITGA11, SLC22A23, SLC2A13, HGF, RANBP17,
CD109, FGF16, MEMO1, FIGNL1, CDH6, KAT6A, ZNF737, PDE7B, PIWIL2, RABGEF1, DPH3, RALGPS2, CHPT1, CLEC4E, LRP6, SPTA1, CDH10, SEC24B, TC2N, NFIA, CCNL1, RAD50, BNIP2, MCTP2, DNAJC19,
FETUB, ERBB4, TENM1, TMEM26, PAK1, PRR34, ST7L, CEMIP2, OSMR, RPS6KA1, BAIAP2, AIRIM, INTS1, SH2D4B, TRABD2A, FAM184A, COBL, OR5M1, COL17A1, ALCAM, NEGR1, PGM5, CDHR3, MYMK, DNAJC3,
ASTN2, CREB1, MRTFA, INSL5, SKOR2, PDE1C, KCTD7, GPM6B, LINC01550, PPP1R14C, GLYATL1, HLX, BRINP2, TFEC, PCSK6, CENPW, CTBP2, CDC42BPA, FHIP2A, ERN1, ARB2A, GRM1, CLTRN, PDZD2, PIK3CB,
MAP3K1, BTC, PPP3CA, NR1I2, KCNE1, RGS2, GALK2, EIF2B5, ACOT6, NUDCD1, SULT2B1, UIMC1, SPAG6, SLIT1, SLC14A2, STK36, CRY2, MAP3K7, RPF2, NFIB, ABCA9, ASTN1, LCTL, SLIT2, PTP4A3,
CCDC3, NLGN4X, OR2J3, PAX1, MYEOV, KCNA4, TREX2, APOBEC3A, ZSCAN12, RBM26, SLC52A3, OR4A5, LRRIQ3, EVC, RAB28, GTPBP10, CEACAM4, PMFBP1, MAGI1, RNASEH2B, RPL39L, SNX16, DGKI, PCSK5, RHOBTB1,
ZBTB26, BRWD3, CITED2, HBS1L, RUBCN, PHF8, CIMIP1, KLHL25, ATP1B3, MALRD1, PID1, TNIK, NRG2, DIDO1, RALGAPA1, KYNU, STEAP4, PLCXD2, KCNS3, FCHO2, CDKAL1, CFAP126, ABI2, SLC30A8, IL1RAPL2,
PPEF2, MOXD1, UBASH3B, MTIF3, SUGCT, RAB3IL1, POLE, MFHAS1, NAA35, MIER2, KLF7, UNC80, MRPS23, ELF1, ADPGK, RTEL1, WASF1, SPTLC3, CRAMP1, CCDC186, OGDH, ATRX, COL4A4, NDUFB2, OTOGL,
UBAP2, EMCN, SST, FARSB, PRR32, ABCF2, TMEM200A, CABIN1, MCM3AP, SGO1, EFCAB14, LENG8, MKX, CPZ, ZNF638, PAX6, ROCK2, ABL1, IRGC, TENM4, LINC00923, TCERG1, GRID1, TSPAN2, LINC02873,
THEMIS, SLC30A10, MAB21L1, VTA1, ZC3H12B, TNS1, C5orf47, TIMP4, ATP2C1, TTC14, C4orf51, FCGR1BP, DOCK4, SEMA3E, DYNLRB2, UPK3B, SKAP1, NIBAN1, ATP6V1G1, U2AF1, PPM1A, PRICKLE2, MAP4K4, TSN, L3MBTL3,
RIPK4, EFL1, MUSK, FSTL4, EML4, GBP7, EIF4G3, LIMK2, CTRB2, TRHDE, TBC1D14, SDK1, IRX5, NWD1, PDE10A, IL12RB1, CHL1, ZRANB2, SPRING1, EPB42, FOXO3, FRMD4B, COX7B2, TNRC6C, OSBP2,
ZNF451, ADAMTS19, ANKRD30B, DEFB131A, LINC01558, USP3, TAS2R14, INPP4B, ADCY1, FIBCD1, CHCHD6, GRIP1, VRK2, ZFAND2A, CCR5, PROS1, ABCC3, RFLNA, TLR6, C1QTNF7, ANXA10, PRM1, CNTLN, MED30, NUBPL,
GRIN2B, ZNF678, NDUFAF4, PLPBP, B4GALT4, SERBP1, INSC, MAP4, DKK1, PALM, LRRC8A, SLITRK4, TECRL, STAC, HS2ST1, ZNF804A, LCORL, EIPR1, SGCG, ZNF91, SEC31A, TMEFF2, ADGRV1, NRIP1, BRD2,
LINC02694, SNTG2, SUSD6, LCOR, SPDL1, CELF4, COL13A1, AK3, OR4M1, ASIC2, MTDH, ALG5, ATL3, LDB2, C1orf174, FOXQ1, LYPD1, CWF19L2, ZFYVE9, FRG1, DELEC1, OTX2, RBPJ, ZNF483, CFI,
ZNF446, PAH, CTDP1, THPO, TUT7, MAPK9, KCNIP1, PRR20A, C2orf69, NUS1, EOLA2, BMP7, SEZ6L2, DUT, VCX2, MYL1, RBMS3, EXTL2, WIPF3, AAK1, MAGEB18, SCN2A, BMP4, UBE2E2, MACROH2A1,
PCBP3, ARHGEF28, SMARCE1, GPAM, DMXL2, CRCP, DNAH17, SHLD1, CIDEA, BHLHE22, LRCH1, ANKRD55, TENT5D, TPRG1, GOLGB1, PEX2, POLG, VAV3, SPTSSA, DUSP6, SAMSN1, RSU1, SLC39A8, FBXO8, KIF2B,
RFC3, GYG1, PGLYRP2, CNKSR2, SUCLG2, BCL2A1, MICAL3, ZNF208, HS3ST1, MFSD1, ANO4, CENPK, CTTNBP2NL, GAREM1, RBFOX1, WNT7A, TACR3, PACRGL, XYLT2, TMEM120B, KRT80, BUD13, ANKRD24, ABCC2, MCTP1,
BCKDHB, ARID2, RAB42, ADCYAP1, SLC16A7, MDH1, TMEM71, FSCB, ADAMTS16, AP5M1, TRIM39, DAZL, AKIRIN2, HDAC2, VPS39, TFF1, VPS35L, CACUL1, GFRA1, SYPL2, FER, ADAM28, SLC35G2, LPP, FBXW7,
MBNL1, ATP8B1, MACIR, SACK1F, CENPF, KHDC1L, KLF4, ERI3, SLC6A9, LMO4, APOOL, PDC, H2AP, MKNK2, CUX1, RASA1, CNST, KIRREL3, NOG, PLXDC1, F3, TFAP2D, ATP6AP1L, ZBTB4, TRMT11,
FH, CHAF1B, SRARP, CACNA2D1, GNA12, CPXCR1, LEP, LETM2, CCDC150, FOXO1, SLC8A3, NDRG2, TCF20, ZNF326, SNRK, GFRA2, CCT6B, CT47A1, FAT1, GRIA3, TNP1, SH3BP4, KAZN, F13A1, MTTP,
TMEM17, HDGFL1, STEAP1, ORMDL3, APOD, CHST15, SOX11, SREBF1, TTC34, HBM, SLC38A11, MYO16, PPARG, ATP10B, CFAP74, UNC13C, DACH2, FDX1, CFAP47, TRPM3, KDM4B, PLPP4, NPAP1, SDHAF3, SLC39A11,
ITGA4, HAS2, DENND5B, PLP1, DDHD2, ZCCHC24, LY86, KCNJ2, GC, NR5A2, GPATCH2, NOD1, MN1, SYNPR, EPHB6, MFAP3L, EIF5, ZDHHC14, ENPP6, POM121L12, NACC1, LRRC55, CSNK1G3, GPBP1L1, FAM186A,
MKI67, TIMP3, DISC1, SPATA31D1, KCNT2, ELAVL2, MAFB, CD93, LETM1, MYOCD, NCKAP5, ICE1, MUC8, DUSP2, ZNF521, ATG4C, NSMCE1, TIAM1, TAB2, SPCS1, LRMDA, ETNK1, GIGYF1, RERGL, CDC14A,
ZFYVE28, SERPINB9, TADA2A, AIMP1, MARVELD3, PCNX2, DNAH9, RSPO2, HSD17B13, TMCO6, COL27A1, MEIS1, BACH2, EFCAB11, CD200R1, ARL4A, TROAP, TMEM65, GNGT1, TBX3, TACC2, TMED5, ZNF664, KCNF1, TMX3,
NSUN3, SEMA5A, OCA2, HNF4A, FRMD3, WDR72, RASL12, KCNC2, KLHL35, ATCAY, R3HCC1L, CRH, FAM76B, TRIM58, COLEC12, TNFRSF8, KCMF1, NHP2, PCDH10, RNASE10, TMSB4X, VEPH1, GRIN2A, BMAL2, DCAF8L2,
OBSCN, KCNMB4, CD47, RAP1GAP2, LIMK1, TOR1AIP2, AHR, MAGEA1, BOC, HTR2A, DPYSL3, ACTL7B, IGFBP7, TDP1, GADL1, FAM124B, ANKRD29, DNAI2, GPR171, ZNF765, ACR, ZNF407, ZNF536, FRK, ACBD5,
PLBD1, FHAD1, GIGYF2, SMLR1, FBXW11, ENOX1, RAB6A, LRATD1, ECE1, LIPG, RHOU, ADAMTS5, CTNNA3, ANP32E, IFIT1, ANKS1B, ESCO1, MON1B, EEA1, CCDC34, ESF1, USP28, PLXNA4, SHC4, RREB1,
DNAAF10, CCDC136, MARCHF6, ARHGAP26, DOCK2, CACNA1S, MYO5B, PNLIP, WDR7, RNF152, TOP3B, PRODH2, OR11A1, ZNF433, TMED7, NUAK1, WDR26, TNFRSF10D, KPNA5, TBL1X, USP25, NIPBL, FAM86C1P, CENPP, OR4K17,
CCDC149, PTP4A1, NCR2, OR2K2, TRRAP, PIWIL3, APCS, PTPN2, PLCB4, CCND2, CTSC, HACL1, CEP350, GRP, SLC44A1, RAP1GDS1, MTRR, EPG5, MAP3K4, LDAF1, FAM3C, CCDC158, PERP, TYMSOS, NRG3,
DIS3, DNAJC5G, POMT2, TMCC1, CIMIP2B, ZNF431, ITGA9, KDM5A, TPD52, THSD7B, ZNF775, SEMA4F, CTXN3, IFNA4, PTGFR, OXA1L, MAT2B, SDC1, CTRC, DRD1, CYP2C18, CDH4, GNPDA2, PHTF1, NENF,
DGKB, FBF1, LRRC17, PRLHR, CFAP144P1, FAM110B, SLC25A21-AS1, DGKZ, KCNJ15, PTPN5, PTGS1, PTPRD, ZNF396, SNX7, SLC5A12, NUDT15, NUTM1, TIGIT, GLUD2, SEC61B, PKP2, CPEB3, DPT, NOX3, XRN2,
SLC25A14, RAP2A, PPP2R3A, PTPRA, ZFP64, AS3MT, SVIL, PLEKHG7, TPK1, CREB5, ZDHHC17, USP1, ADAMTS18, PRKN, MEX3C, CNTN4, LRRC52, ABCC1, PAK3, PRKRIP1, SH3KBP1, DOCK3, TNS3, EP300, RUNX2,
KLF13, SPTB, DIPK2B, RIMBP2, TPBG, TIMM21, SLC26A7, RGR, FYCO1, RTL6, TTLL11, THOC2, TOB1, ARAP2, MTRNR2L11, C6orf118, EPS15, CSPG5, DERA, ZNF841, SATB1, VANGL1, RTN3, VSTM4, CTNNAL1,
NKAIN3, ZC3H3, PPP1R42, NEK1, STK33, DDAH1, RASSF3, KDM3B, PELP1, LGALS9, ATF2, SUGT1, RNASE2, TRIM62, NOS1AP, TIMD4, TPM1, DENND2B, SLC24A4, CADM1, ASB5, HTR1A, PITX2, GTF3C1, ARL17B,
AP2B1, CDH5, OTUD7A, MYO9A, TAFA5, PBX1, GGACT, MCIDAS, RCSD1, LINC02877, TMC4, PRDM16, KLF5, CDC42EP4, STRBP, TMEM116, EHMT1, SEL1L3, ADAMTSL4, MYH6, ADAMTS7, TSPAN7, CGA, DNAH3, TPM4,
NXPH1, TMEM117, AUH, ARRDC3, GMDS, ARMH4, GLRA2, SPATA16, PTCHD4, ERCC4, SOX14, NRF1, TRPS1, FSHR, CDK5RAP3, CDC42SE2, SPTLC1, NT5C1B, GPC5, POU2AF2, MGAT4C, FMN1, EPHA6, MME, NALF1,
SPMIP3, CNGB3, GDF6, RB1CC1, ADPRHL1, NCOR2, MAML3, GARIN4, SLC35G1, RHOA, MSX2, CTSO, MID1IP1, FSIP2, S1PR1, DIPK1B, EPHB1, ABCC4, EFNB1, CHGA, CD2, NPEPL1, SH3BGRL2, IL15, MYH4,
TUSC3, ATL2, FANCL, NR1D2, FKBP1C, CFAP418, RXYLT1, OPRM1, POTEC, PMS1, SOBP, TAC1, COL16A1, FIGN, RRM1, STXBP5, RNF13, MDH1B, COL4A5, TAF8, AP3D1, AARS2, CENPE, RASGRP1, CXXC1,
RABGAP1L, ITM2A, PJA2, PUDP, FANCC, RUNX1T1, FRMD4A, RESP18, HERC4, ZSWIM6, PARP16, SLC6A5, LOXHD1, SIL1, IFITM2, DSEL, UBE3A, CD46, RABL2A, NEURL1, NUP98, RNF113B, GALNT17, NPTN, GATM,
SLITRK1, SERPINB8, ARPP21, CLEC14A, CCDC71L, CYP7B1, PBDC1, TRPV4, LINC02691, DIP2C, CEP170, RSRC1, SESN3, RPL21, NR3C2, PIK3C3, SYNE2, FBN2, CNGB1, PDE8A, EEF1AKMT2, TMEM114, ZNF562, CPE, NPAS2,
IGSF3, IGFBPL1, MECOM, PPP2R5C, NEBL, LZTS1, RNF130, OLR1, MAP1B, ADAM22, SEMA6A, XKR9, MTMR3, EDEM1, ANXA4, AKR1D1, NUP35, HPS5, SLC8A1, POLD3, ARHGAP27, ITGB6, FOXG1, CUZD1, NAMPTP1,
ADAMTS17, BCL11B, RFXAP, CASK, ACTRT1, DDX60, TBX18, TGFBRAP1, STON1-GTF2A1L, PRKCQ, WT1, GLS, TRIM33, GPR39, OR4C6, GCK, CES5A, ALS2, TRIM8, BRINP1, RASGRF2, NPY2R, TIAL1, HIVEP3, SUMF1,
HS6ST3, CREB3L3, ALDH1L1, FOXE3, RIMS1, MLEC, CLCA4, CSTPP1, SPSB1, AGPAT5, GPC3, OPA1, TEX29, SNX32, KREMEN1, RYR3, PTPRK, QKI, HDAC9, MRPL36, CBLB, MIPEP, IRX2-DT, USP24, ZNF552,
CCDC30, CLYBL, FAAH2, PIK3R1, ARHGAP8, TTC17, AXIN2, MUC16, CRHR1, C11orf87, MFSD6, SEC61G, ITGA8, ADAM19, MBL2, USH2A, RXFP2, SCAI, LRRC7, CRB1, METTL25, EVPLL, MAN1A1, OR1G1, VMP1,
PRKAR1B, ZNF169, ATIC, CPA6, H2AC12, FOXP2, KANSL1, DIS3L2, EFNA5, TENT5C, PPP1R9A, CLIP1, ISL1, THBS1, ARHGAP20, PLD5, TACR1, ZNF184, ANKRD46, GRAMD2B, DNASE1L2, GTF2H2, STARD8, CDH8, NCOA3,
PTK2B, RPL10L, TRAPPC9, NXF2B, KCNK3, GXYLT1, SLC19A3, TMEM45B, ICOS, LRRN3, ZIC1, ACVR2A, IFRD2, DAAM2, SLC12A8, PTH, HNRNPA3, FZD6, KCNA1, OTOL1, CDH20, SLITRK5, KTN1, NRSN1, SPATA19,
BRINP3, CSNK2A3, KRTAP20-4, TBC1D5, POP4, CAMK2D, CDHR1, SLC7A14, CFAP299, SETD5, EPHA4, SETD7, KCNB2, NPVF, OPHN1, LRRC3B, MIS18BP1, PSMB5, KLF6, ETAA1, GRIK4, TMC1, TMEM135, ADARB1, ATP2B4,
SATL1, FAM169BP, REV3L, KIF1A, NKD1, ABCE1, ME1, PKIA, EFHC2, SIPA1L1, BAG1, C22orf23, ANKS1A, CTTN, INTU, NMU, NAP1L3, AQP4, CXorf66, WFDC6, NELFB, PRUNE2, FGF9, DHX9, GPR158,
LEF1, KANK2, CDK14, CRLF3, CCDC148, MYOF, HS3ST5, RNF17, DIAPH2, ARHGEF3, RAD23B, PRR15, ZIC3, ZC3HAV1, SRSF6, OLFM4, RAPGEF6, KIF2A, TLL1, PABPC4L, NMBR, MARCHF10, KIF13B, GLP1R, CCSER2,
ZNF609, RICTOR, MGMT, PRIMA1, E2F2, LHX2, QRSL1, FAM78B, EDIL3, SGCE, ITSN2, TYRP1, BACH1, PTGDR, WAC, RPS6KA6, OR13A1, SHISA9, PPFIA1, ZNF596, MTRNR2L7, SNAPC3, SLC39A4, LRRC8C, ETS2,
ANKRD66, SPOPL, HTR4, KRTAP9-7, ST6GAL2, PPM1L, ANO3, GGTLC1, DSCAM, GDAP1, GYPC, COL28A1, PALM2AKAP2, RAI14, KCNMB2, CLCN4, RPS29, TCF4, SPIN4, RFX8, SOHLH2, CD6, CLCNKB, IL12B, GATAD2A,
KCNAB1, ADCY3, CHMP6, NMS, RAB23, CATSPERB, SLC35B3, ZNF75D, DCAF1, TTC6, ANGPTL5, AK8, PGM1, CHST9, ADGRF5, EYA4, DAPK2, BRCA2, PTEN, IVNS1ABP, GALNT3, EHD1, CYB5R3, SLC6A11, EBF1,
LRP1B, COLEC10, AJAP1, TRAF3IP3, LINC01549, CDH18, CSMD2, BBS7, PSAT1, IDS, B3GLCT, SOX1, STK3, AGT, ADAMTS3, PRIM2, REEP3, PHF24, VPS13A, RIMS2, LIPF, URI1, OR2Y1, NPY, ACTR3,
SP140, RAB6C, LSAMP, DTWD2, RNF43, BHLHE41, TAF1B, GABRA2, PHLPP2, ABHD17C, PRELID2, LGMN, DNTT, MADD, MED21, CSMD1, TEAD1, DOCK9, KATNAL1, NCOA2, COL23A1, MEX3B, CACNB2, NALCN, PKN2,
TCF12, SORBS2, ORC4, CPA2, HMGB1, CEP162, KDM4C, CEBPG, RND3, DMRTA1, SIAH2, NLGN1, RPGRIP1L, PAWR, TENM3, HDHD5, RPS6KA3, SDR42E1, ZFAT, MAIP1, FCRL5, ZFPM2, ADAR, REPS1, TSEN15,
RIOK1, ADD1, MED12, ADAM7, SLC25A5, ZNF30, KIF5B, UBAC1, HBZ, ARID3B, GNG7, FAH, EFCAB12, MAT2A, NAE1, NRG1, VWA8, LINGO2, SEPTIN7, IRF8, ACACA, CLASP2, TNK2, WDR1, ASCC3,
ADGRL3, CCDC178, ADGRA3, CXCL6, CFAP161, IRF2, ZNF354B, PTGER4, AZIN2, SEMA3A, DCAF12L2, ADGRG4, LINC02901, TUSC1, XRCC4, TLCD4-RWDD3, MCU, SV2B, MISO1, FAM81A, ALDH1A2, OS9, SSTR4, SHANK1, GRID2,
TRDN, HAND2, AP1M1, DHX35, ABCB1, PSMD7, FLRT2, RGS21, PRKAR2A, LHX1, MYO1B, MDM4, ROBO4, CCBE1, TBC1D4, NFATC1, PDS5A, PINX1, ECI2, DAB1, CATSPERZ, MMUT, NEDD1, RFX4, SLC39A7,
ZMYM4, APOL3, TEX11, LRATD2, SNX9, FRMD6, OPRD1, TFAP2A, UBXN2B, PLS1, PEX7, DIPK2A, FOXP1, UBE2F, SCNN1G, RNF186, DTNA, ZNF350, LUZP4, ZNF268, TRIM60, PARD3, TRIM64B, SYT4, ATP6V0D2,
NXN, AVL9, NSMCE2, POU5F1B, KIAA0825, FHDC1, SMARCA2, KDM2B, FUT8, OLFML3, LRRK2, TMEM229B, SERPINA12, FAM47B, CNNM1, PCDHGA11, MAML2, ACVR2B, FGF13, MARCHF7, LRRC8D, CEP112, ZP4, SETBP1, SLC13A1,
RNF220, GDF10, SULF1, PRSS22, DUSP16, PIH1D1, GALR1, H3-5, CDC16, NPY1R, RIMS3, PGR, PRPF40A, ESR1, PHB1, GOLGA1, CAMK2N1, ACVR1B, TRPC4AP, ATP13A4, CFAP95, ZNF805, BSN, KCTD16, C10orf90,
UPP2, NECTIN1, ATP11B, SOX4, KIF16B, CYTH1, TMEM47, FAM135B, SPANXN1, SPTBN1, DHRS2, NAT1, MYOZ3, EXOC2, PGCKA1, BCAS3, ZNF107, HOXC6, OR5K1, MZT1, SIX2, RTN4, DNER, PC, ZNF812P,
HSPG2, PRKCI, ZNF157, RPS24, SNTG1, FLNB, RALYL, TXNL1, NSMCE4A, SPATA31F1, EEF1E1, DYRK2, NOP14, GPSM2, PPP4R3B, FRMD7, HBD, GPAT3, OR51J1, TTL, CCNF, PSMA2, ANKRD10, ANXA1, ZNF595,
HPS6, CAMK1G, MMP20, TMEM255B, CNTN3, CDIN1, ABCB4, NTM, HFM1, FAM13A, SLC10A1, ANKFN1, AKAP7, CAAP1, EPPIN, ZNF365, MCPH1, NDST4, AADAT, TBC1D32, EDN3, ZSCAN5A, PRDM2, RUVBL1, CIT,
TLE3, SMARCAD1, CECR2, SLC25A26, PRKG2, UBE2O, ARSG, TTC9, HIGD1C, CSMD3, JAKMIP2, NPIPB11, SLC25A52, SHMT2, MAP2K5, ITSN1, CSRP2, SERPIND1, OSBPL6, TATDN3, RAPGEF1, PDE2A, SMAP1, NTNG1, ITGB3,
CTSB, DPPA4, CRYGD, MRPL57, RFPL2, CDK6, DMAC1, VIM, CIB2, PDE3B, HYCC2, PDGFC, NFATC3, RIMKLB, MAMLD1, CHD1, PREX1, HLF, RGS18, PIK3CA, KPRP, SEC14L5, TSLIG1, HEMK2, TLL2,
KIFBP, OSR1, SEC23A, VPS45, SLAIN1, OSBPL3, TBX22, BID, HMGCLL1, GALNTL6, RASGRP3, ATRNL1, ARMC12, PRKX, ANGPT1, VPS53, DDIT4, MBIP, TMEM132D, RAD21, NFIL3, ARL15, SCRIB, MMP16, GYPA,
SPRN, C1orf146, MED28, NAV1, LINC02912, GORAB, MC4R, SEZ6, CCDC180, PENK, PPM1E, COL4A2, GHITM, SP4, SI, MT1A, CFAP45, NUSAP1, CCDC152, ZNF853, RBBP8, FOXB1, STON2, TEKT3, C8orf34,
TRAPPC8, HRH4, SNX19, MARF1, PRKAA1, UBR4, CFAP100, CCDC141, IQCK, SMC3, BMS1, PREP, MGRN1, PRLR, HTR1E, ARHGEF4, SLC39A10, USP54, TBC1D22A, NOVA1, ROBO2, TAF1L, KMT5C, ENO4, SLC22A16,
ZNF385B, MAPRE2, TMCC3, GPR12, HBEGF, ZMAT3, PACRG, DBX2, GART, GARIN1A, GABRA3, PPCDC, UNC13A, PIP4K2B, SHISA6, TOP1, EIF4G2, PODXL, IFT74, GPRASP1, ABLIM1, KRIT1, NME1, PTPRT, TMPRSS11A,
FOXD1, TUBGCP3, TYR, SUDS3, EPS8, PSD4, REEP5, EFCAB13, EFR3A, MAX, RFPL4AL1, TMPRSS12, SLC66A1LP, RAP2B, SRGAP3, RNFT2, YWHAE, NEK3, AKR1B10, SNTB1, FOXO6, KIF26B, CHRNB4, DIPK1A, PRRG1,
ZNF486, DST, SAMD11, SIK1, NUGGC, LINC00999, MDH2, TEX47, TMEM128, DCDC2C, CCND3, TTLL7, RGS12, PSCA, BBOF1, ASPM, MRPL39, TMEM168, NECTIN3, LGR5, TSNARE1, EMSY, DNAJC10, IGLL5, SOX8,
PARP6, MUC7, SYBU, NME7, BAZ1B, PES1, STYXL2, MIR3667HG, C9orf57, CFTR, DOK6, STT3B, FLACC1, TRAM1L1, TMEM131, VEGFC, IGSF9B, FHOD3, PAMR1, TP63, NAT8, DGCR2, ZNF727, PGRMC2, USP26,
EDARADD, RGS7, IFT81, MTRNR2L9, EID2, ADRA2A, GPR26, DYM, MYH14, FCN1, MYT1L, LMNTD1, LIMS1, ALX1, ARMC9, GRM5, PPP1R3C, USP15, IL1RAP, NIPAL2, PHYHIPL, LNP1, CHRM2, SIX6, GOLIM4,
ERAP1, POTEE, HSD3B1, MGA, ALPK2, APH1B, MDGA2, ATP5F1EP2, CUL2, PCDH11X, PRTFDC1, UACA, MUC17, KDM2A, LRRC9, CA8, FBXW12, TAS2R3, RDM1, GLI3, ZNF783, HECTD2, KCNK12, JAZF1, UBXN2A,
ZPLD1, NKAP, LDHC, DYNC1I1, ABTB2, STX3, CHST11, CDRT15L2, GPR37, THSD7A, CASZ1, TBXT, D2HGDH, STMND1, KCNH8, DEFB126, CHST8, KCNK9, STARD13, LRRC53, AZIN1, ANK1, SOX5, CHM, PDCL2,
NLK, UPF2, ENGASE, CCNG2, TAFA2, CFAP57, MEIS3, CD36, BTRC, EFCAB6, MR1, GEMIN8, BOD1L1, KSR2, KAZALD1, SMIM2, MAP4K3, VGLL3, KLC4, GOT2, PRKACB, MEF2A, ZNF496, ABCC9, DACT2,
ERBB3, TMEM178B, BTBD9, MPHOSPH9, SCN7A, DUSP4, PDE4B, RMDN2, ALKAL2, L3MBTL4, METTL13, TES, POU6F2, FSTL5, TSPAN12, IGF2BP2-AS1, EXTL3, ANKRD44, GRB2, MAGI3, SIM1, AK5, IL18RAP, NAF1, XXYLT1,
SNRPN, IRS2, TBXAS1, PLXDC2, TBC1D9, DNMBP, CIMIP5, MSRB2, AGO3, ST18, DZANK1, ADGRB3, GSAP, OR5M10, RAB11A, ACSS1, MET, PTPRN2, FGF12, TTC29, SLC12A5, DFFA, GATC, PXDC1, MTHFD1,
SNRPF, SLC12A2, NT5C2, CTCFL, SS18, NXPH2, RASGEF1C, DNAJC11, CFAP46, BANF2, TRPC6, ARL14, F2R, GAP43, CA4, DLGAP2, BPNT2, PLSCR4, OR6K6, DSG1, AP2S1, PSD3, SMARCC1, TMPRSS15, DRC8,
FGF10, DIO3, DMRT2, CEP85L, HEBP1, IDO2, CCR4, PPP2R2A, LRP8, UMAD1, FOXL1, SYT2, SAMD14, HS6ST1, C8B, LHX5, MYO9B, TMEM63C, PRSS50, RNF180, RLIM, PTPRE, ATP7B, MLPH, OR8D2

Gene list: High light scatter reticulocyte percentage 30290 raw
